Phenotype: RNA accumulation: delayed
Species: Saccharomyces cerevisiae S288C
Database: Saccharomyces Genome Database phenotype annotations
Description: Abundance of a specified RNA or class of RNAs.

Genes whose perturbation gives this phenotype (10):
- NDT80 (transcription factor NDT80): unspecified, homozygous diploid, sporulation medium, early-sporulation gene (IME2 and HOP1) expression is delayed 4-8 hours and IME2 final levels are hig PMID:9742092
- SWI4 (SBF complex DNA-binding subunit SWI4): null, classical genetics, alpha factor block release, delayed induction of LCB2 mRNA, which is normally induced in early G1 phase PMID:34062255; null, classical genetics, alpha factor block release, delayed induction of SUR2 mRNA, which is normally induced in late G1 phase PMID:34062255
- CYS4 (cystathionine beta-synthase CYS4): null, classical genetics, methionine-containing, delayed transcription induction of ATG1, ATG8, ATG9 and ATG41 mRNAs relative to wt cells when grown  PMID:39138175
- ESA1 (NuA4 histone acetyltransferase complex catalytic subunit ESA1): conditional, classical genetics, elevated temperature (37°C), accumulation of short-lived perinuclear CLN2 mRNA foci that occurs at the time of Whi5p nuclear expo PMID:35735140
- YVH1 (tyrosine protein phosphatase YVH1): null, classical genetics, delayed processing of 27S rRNA to 25S rRNA PMID:19797079
- CLN3 (cyclin CLN3): null, classical genetics, dramatic delay in the transcriptional induction of CLN2, consistent with the increase in minimal cel PMID:15210110
- GAL3 (transcriptional regulator GAL3): unspecified, classical genetics, delayed induction of UDP-glucose-4-epimerase (encoded by GAL10) in response to galactose PMID:3013721; unspecified, classical genetics, delayed induction of alpha-galactosidase (encoded by MEL1) in response to galactose PMID:3013721
- SEN34 (tRNA splicing endonuclease subunit SEN34): repressible, classical genetics PMID:16188229
- MRT4 (ribosome assembly factor MRT4): null, classical genetics, delayed processing of 27S rRNA to 25S rRNA PMID:19797079
- WHI5 (transcriptional repressor WHI5): overexpression, classical genetics, delay in the transcriptional induction of CLN2, consistent with the increased minimal cell size at b PMID:15210110
